Relations of Homo sapiens KLHDC4 in MSigDB transcription factor motif sets, through Pathway Commons

KLHDC4 has its expression controlled by GABPA; GABPB2.